Organism: Rattus norvegicus
Source: DrugCentral

Targets (5):
- Chrm1 (cholinergic receptor, muscarinic 1): pKi 9.28; gpcr
- Chrm2 (cholinergic receptor, muscarinic 2): pKd 8.52; gpcr
- Chrm3 (cholinergic receptor, muscarinic 3): pKd 9.19; gpcr
- Chrm4 (cholinergic receptor, muscarinic 4): pKi 10.1; gpcr
- Chrm5 (cholinergic receptor, muscarinic 5): pKi 10.1; gpcr

Compound: scopolamine
